GO term: L-serine transmembrane transporter activity
Species: Candida albicans SC5314
Database: Gene Ontology annotations
Description: Enables the transfer of L-serine from one side of a membrane to the other. L-serine is the L-enantiomer of 2-amino-3-hydroxypropanoic acid.
Identifier: GO:0015194
Parent terms: is a L-amino acid transmembrane transporter activity
Aspect: molecular function
Evidence codes: IBA biological aspect of ancestor; IEA electronic annotation; NAS non-traceable author statement

Genes annotated directly (3):
- AGP3 (Agp3p): enables, NAS PMID:16151249
- AVT7 (Avt7p): enables, IBA
- CAALFM_C604110WA (aspartate/glutamate transporter): enables, IEA; IBA
